Organism: Canis lupus familiaris
Source: Gene Ontology annotations
Aspect: cellular component
Evidence codes: IEA electronic annotation

Genes annotated directly: part of, IEA (4):
CEP152 PLK4 SASS6 STIL

GO term: procentriole replication complex
A protein complex that acts as a chaperone or scaffold for centriolar proteins during the maturation of the procentriole. Some of its members may become integrated into the growing centriole. Examples are the CPAP(CENPJ)-STIL complex, CEP192-PLK4 complex or CEP152-PLK4 complex in vertebrates.
Identifier: GO:0120099
Parent terms: is a protein-containing complex; part of cytoplasm
